MP:0001929 abnormal gametogenesis
Mus musculus, Enrichr library MGI Mammalian Phenotype 2017

Set type: genes associated with a phenotype

Genes (41):
Nanos2, Camk4, Rad50, Prdm9, Insl3, Sycp1, Cdk2, Oca2, Rbp4, Hsd17b4, Dmc1, Spo11, Tex14, Ccnb1ip1, Sycp2, Kif18a, Rec8, Mnd1, Lfng, Vsx2, Ubb, Cnot7, Lhb, Ubr2, Kiss1,
Fads2, Mlh3, Safb, SGO2, Mei4, Gnrhr, Dmrtc2, Fhl5, Atm, Ar, Kl, Nos2, Cpeb1, Serpina5, Taf7l, Gnrh1
